PMC4863733 F2
Homo sapiens, Enrichr library PFOCR Pathways 2023

Study: PMC4863733
Set type: genes read from a pathway figure of a published paper
Resource: https://pfocr.wikipathways.org/

Genes (11):
- SPARC (secreted protein acidic and cysteine rich)
- CD36 (CD36 molecule (CD36 blood group))
- CXCL1 (C-X-C motif chemokine ligand 1)
- SHH (sonic hedgehog signaling molecule)
- FOXF1 (forkhead box F1)
- CXCL2 (C-X-C motif chemokine ligand 2)
- PDGFRB (platelet derived growth factor receptor beta)
- COL11A1 (collagen type XI alpha 1 chain)
- FAP (fibroblast activation protein alpha)
- PDPN (podoplanin)
- PDGFRA (platelet derived growth factor receptor alpha)
